Organism: Homo sapiens
Source: Enrichr library PheWeb 2019
Set type: genes mapped to variants associated with a trait
Resource: http://pheweb.sph.umich.edu/

Genes (17):
ARPP21, CNTN6, CRYBA4, DDIT4L, DNAJB14, EDIL3, H2AZ1, HNRNPD, HNRNPDL, IRX1, KLF11, MTRNR2L11, NEGR1, OR10J3, PCDH19, RP11-116D17.1, TOX2

Set: Postoperative infection
